# Leydig cell hypoplasia, type 1

Organism: Homo sapiens
Source: GenCC gene-disease validity submissions

Genes (1):
- LHCGR (luteinizing hormone/choriogonadotropin receptor): strong (autosomal recessive, Labcorp Genetics (formerly Invitae)) PMID:11145748 PMID:15607529; strong (autosomal recessive, PanelApp Australia) PMID:11041448

Identifier: MONDO:0009384
